Structure: mitotic domain M
Species: Drosophila melanogaster
Database: Alliance of Genome Resources curated wild-type expression
Description: Region surrounding the segmentally reiterated mitotic domain 25 cells. Cells of mitotic domain M do not divide with any obvious bilateral symmetry.
Identifier: FBbt:00000088
Parent terms: is a mitotic domain

Genes expressed here (1):
- stg (string): (embryonic stage 10, in situ reporter) PMID:10101114; (embryonic stage 10, RNA in situ) PMID:10101114; 1 more
